Organism: Homo sapiens
Source: ChEA3 tissue library, osteoblast
Content: genes co-expressed with the factor in samples of this tissue

Co-expressed genes (299):
MYH9, CTNND1, FLNA, OSBPL9, ZBTB18, DLC1, ACOX3, ACTA2, ACTN1, MEF2C, NACC2, CAVIN1, TLN1, TP53BP2, PRR14L, LIG3, ATXN1, ADAM19, ARSJ, LMOD1, AMMECR1, CBL, ACTN4, MTCL1, RNF216,
FBXL22, ARHGAP42, PSME4, TDG, RASGRP1, TPM2, VASP, TRAF6, ZNF609, PCSK7, ENAH, MBNL1, ATXN1L, TET3, PTPRJ, MTCL2, SLMAP, BTBD3, SRF, SMURF1, LASP1, KLHL18, PAWR, MTMR2, GPR75,
ALDH1B1, KCTD10, AC093724.2, NCOR1, CAMSAP1, ARHGAP1, SACS, DIP2C, FERMT2, POLR1A, TAGLN, HSPA8P4, SMC6, ATP11C, ARID1A, RAI1, NREP, SEC23A, PXDN, UBE3C, KCTD20, LRRC8A, MID2, EIF2AK4, MED14,
ZNF518B, TPM1, TET2, MCU, ZBTB24, HEATR3, PCGF3, SGPL1, DYRK2, CEMIP2, ENPP7P4, DIP2B, COL5A2, POSTN, CHD8, ITPR2, TES, TRIM5, RPS11P5, EPPK1, ZNF629, ZBED4, ARHGEF7, TMEM131L, NOTCH1,
LPP, TAF2, FOXK1, ASCC3, SRPK2, PABPC4L, LZTS1, CDK12, CDIN1, LMTK2, ATP7B, DGKH, PRKAR2A, TRIM6, MAGI1, ZNF618, CHSY3, TYW1, SHLD2, PPP1R12A, SLC35B4, PUM1, BICD2, VCL, ANKRD52,
ZNF699, TRIM32, AREL1, GNA11, DACT1, FAM27E3, NOTCH3, MAP3K1, PCDH1, NSD1, ZBTB5, TSPYL5, ACTR3, KIF5B, ARMCX5, SPECC1L, PDLIM5, SPOCD1, GRIK2, TAF5L, THRAP3, AAK1, TANC1, DZIP1L, IFFO2,
DDAH1, NOCT, ZNF69, AL109923.1, LARP4B, MYL9, CCDC6, RHOBTB1, CNN1, GAPVD1, SLC10A7, DOCK1, PRMT9, HIF1A, TPM4, TASOR2, C5orf24, TRPC4, CDH2, USP47, NRXN3, POLR1F, PLEKHG2, ZYX, PLS3,
NT5DC3, PPP1R13B, NPAS4, MTOR, DOP1B, JAG1, DSP, FBLIM1, LUZP1, WNK3, SEC23IP, CHD4, TRAPPC10, PHTF2, WDFY1, ANKRD17, LSM11, PHF8, DICER1, TATDN2P2, TRIM24, STK32B, PPP6R3, DAPK3, PPP4R1,
TTPAL, PMM2, RP11-119D9.4, ARID5B, SPEN, HYOU1, SH3RF1, SEPTIN5, POLR3B, SLC12A2, ARHGAP24, LGMN, FOXC2, RSPRY1, PAQR3, ZNF469, BCL9, VSTM5, FAM168B, PTBP3, ARHGAP31, INPP5A, WDR1, ZNF532, STK39,
COG7, GATAD2A, AGK, IPPK, DAAM2, RPS6KC1, GCN1, ZNF281, TEAD3, TMEM268, SLC25A44, ZNF644, ANKRD40, TRIP12, ARHGEF17, HIPK1, MYO1C, NEXN, YWHAH, SETD2, SHOC2, CDC42SE2, TRIM37, LARP1, ARCN1,
ZNF827, ENOX2, JADE3, ZNF304, SUN2, ENTPD7, CLASP2, STK38L, SEC16A, AP1G1, AKAP1, PYGB, ZFP69B, SOAT1, NUAK1, OXSR1, SLC25A25, ZNF275, MAML2, UBP1, PRKAB2, ADH6, RNF217, TGFB1I1, LDB3,
ZNF217, ZNF398, MOCS1, PPRC1, TSPAN18, OPA1, LCOR, TNFAIP1, RC3H2, PRRC2C, TSPAN2, COPA, CUX1, RANBP2, PUM3, DUSP16, PDXDC1, NEU3, UBR1, TNKS2, MAPK6, ANKRD27, PIGS, CSNK1G1

Transcription factor: ETV6 (ETS variant transcription factor 6)
